Organism: Homo sapiens
Source: miEAA, GO Annotations mature

microRNAs (1):
hsa-miR-21-5p

microRNA set: regulation of epidermal growth factor receptor signaling pathway (GO:0042058)
